serine and glycine biosynthesis
Homo sapiens, Biocyc, Enrichment Map gene sets

Identifier: SER-GLYSYN-PWY

Genes (6):
- PHGDH (phosphoglycerate dehydrogenase)
- PSAT1 (phosphoserine aminotransferase 1)
- PSPH (phosphoserine phosphatase)
- SHMT1 (serine hydroxymethyltransferase 1)
- SHMT2 (serine hydroxymethyltransferase 2)
- VPS29 (VPS29 retromer complex component)
